Organism: Xenopus tropicalis
Source: Gene Ontology annotations
Aspect: biological process
Evidence codes: IBA biological aspect of ancestor

Genes annotated directly (2):
- hip1 (huntingtin interacting protein 1): involved in, IBA
- hip1r (huntingtin interacting protein 1 related): involved in, IBA

GO term: positive regulation of platelet-derived growth factor receptor-beta signaling pathway
Any process that activates or increases the frequency, rate or extent of platelet-derived growth factor receptor-beta signaling pathway.
Identifier: GO:2000588
Synonyms: positive regulation of betaPDGF receptor signaling pathway; positive regulation of PDGF receptor-beta signaling pathway; positive regulation of PDGFR-beta signaling pathway; positive regulation of platelet-derived growth factor receptor-beta signalling pathway
Parent terms: is a positive regulation of platelet-derived growth factor receptor signaling pathway; is a regulation of platelet-derived growth factor receptor-beta signaling pathway
Regulates: positively regulates platelet-derived growth factor receptor-beta signaling pathway
